Acute myeloblastic leukemia type 5
Homo sapiens, Enrichr library Rare Diseases GeneRIF ARCHS4 Predictions

Set type: genes associated with a disease
Resource: https://www.ncbi.nlm.nih.gov/gene/about-generif

Genes (200):
ABCA7, ACTR2, ADAM8, ADCY7, ADGRE2, ADGRE5, AKNA, ALOX5, AOAH, AP5B1, APBB1IP, APOBR, ARAP1, ARHGAP27, ARHGAP30, ARHGAP4, ARHGAP45, ARHGAP9, ARHGEF1, ARHGEF2, ARRB2, ATG16L2, ATP2A3, C11orf21, C5AR1,
CCDC88B, CCR1, CD300LB, CD4, CDC42SE1, CFP, CHST11, CORO1A, CSF2RB, CSK, CTDSP1, CTSS, CYBB, CYTH1, CYTH4, DCAF15, DENND3, DENND4B, DNM2, DOCK2, DOCK8, DOK3, EFHD2, EHBP1L1, ELF4,
ELL, EMILIN2, EML3, EVI2B, FBRS, FCGR2C, FERMT3, FGR, FMNL1, GAK, GMIP, GNAI2, GPSM3, GRK2, GRK6, HCK, HCLS1, HK3, HLA-B, HLA-E, IGF2R, IKZF1, IL10RA, IL17RA, IL6R,
INPP5D, IRAK3, ISY1-RAB43, ITGAM, ITGAX, KDM2A, KLF13, LAPTM5, LCP1, LCP2, LGALS9, LILRA1, LILRB2, LILRB3, LRCH4, LRRC25, LSP1, LYN, MAN2B1, MAP3K3, MAPKAPK2, MCL1, MGAT1, MPEG1, MSN,
MYO1F, MYO1G, MYO9B, NADK, NBEAL2, NCF1, NCF1B, NCF2, NCF4, NCKAP1L, NFAM1, NLRC5, NOD2, NRROS, OGFR, OSCAR, PARVG, PBX2, PICALM, PIK3AP1, PIK3CD, PIK3CG, PIK3R5, PILRA, PLBD1,
PLCB2, PLEKHO2, PPM1M, PPP1R18, PPP6R1, PREX1, PRKCD, PRMT2IP, PTAFR, PTK2B, PTPN6, PTPRC, PTPRE, RAB35, RAPGEF1, RASGRP2, RASSF2, RASSF5, RELT, RHOG, RIN3, RNF149, RNF166, RP11-488L18.4, RPS6KA1,
SBNO2, SF1, SH3BP1, SHKBP1, SIGLEC9, SIPA1, SIRPB1, SIRPB2, SLC12A6, SLC6A6, SMAP2, SMCR8, SP1, SPI1, SSH2, STAT5B, STAT6, STK40, STX11, STXBP2, SUN2, SYK, TBC1D2B, TBXAS1, TCIRG1,
TEP1, TGFB1, THEMIS2, TLN1, TLR2, TLR4, TLR8, TMEM127, TNFRSF1B, TRAPPC10, TRAPPC14, TRIM25, TTC7A, TYK2, UNC13D, UNC93B1, VASP, VSIR, WAS, WDR81, WIPF1, XPO6, ZDHHC18, ZNF592, ZNF710
